# semaphorin receptor complex

Organism: Xenopus tropicalis
Source: Gene Ontology annotations
Aspect: cellular component
Evidence codes: IBA biological aspect of ancestor; IEA electronic annotation

A stable binary complex of a semaphorin and a plexin, together forming a functional semaphorin receptor.

Genes annotated directly (1):
- plxnb1 (plexin B1): part of, IEA; IBA

Genes annotated directly: part of, IBA (7):
plxna1, plxnb2, plxnd1, plxna4, plxnb3, plxna2, plxnc1

Identifier: GO:0002116
Synonyms: plexin-neurophilin complex
Parent terms: is a signaling receptor complex
